Relations of Homo sapiens CFAP90 in curated interaction databases, through Pathway Commons

CFAP90 interacts with CDKN2D (IntAct/BioGRID) [PMID 32296183]; HSF2BP (IntAct/BioGRID) [PMID 32296183]; KRT31 (IntAct/BioGRID) [PMID 32296183]; KRT34 (IntAct/BioGRID) [PMID 32296183].